# Pontine Tumors

Organism: Homo sapiens
Source: DisGeNET, curated associations
Class: Neoplastic Process

Associated genes (4):
- CDK4 (cyclin dependent kinase 4): score 0.30; CTD; 1 papers
- CDK6 (cyclin dependent kinase 6): score 0.30; CTD; 1 papers
- CDKN2A (cyclin dependent kinase inhibitor 2A): score 0.30; CTD; 1 papers
- PPM1D (protein phosphatase, Mg2+/Mn2+ dependent 1D): score 0.30; CTD; 1 papers

UMLS: C0751889
